Organism: Homo sapiens
Source: miEAA, miRTarBase mature

microRNAs (30):
- hsa-miR-204-5p
- hsa-miR-4267
- hsa-miR-623
- hsa-miR-129-5p
- hsa-miR-3972
- hsa-miR-4755-5p
- hsa-miR-3613-3p
- hsa-miR-1202
- hsa-miR-513a-3p
- hsa-miR-496
- hsa-miR-513c-3p
- hsa-miR-7-2-3p
- hsa-miR-4446-5p
- hsa-miR-4776-3p
- hsa-miR-3194-5p
- hsa-miR-154-3p
- hsa-miR-487a-3p
- hsa-miR-197-3p
- hsa-miR-485-3p
- hsa-miR-5688
- hsa-miR-124-3p
- hsa-miR-211-5p
- hsa-miR-7-1-3p
- hsa-miR-5006-3p
- hsa-miR-4742-3p
- hsa-miR-6832-3p
- hsa-miR-495-3p
- hsa-miR-539-3p
- hsa-miR-3606-3p
- hsa-miR-5006-5p

microRNA set: NGDN
